regulation of actin filament-based process
Rattus norvegicus, Gene Ontology annotations

Any process that modulates the frequency, rate or extent of any cellular process that depends upon or alters the actin cytoskeleton.

Identifier: GO:0032970
Parent terms: is a regulation of cellular process
Regulates: regulates actin filament-based process
Child terms with annotated genes: regulation of actin cytoskeleton organization (348); regulation of actin filament-based movement (53); regulation of actin filament severing (2)
Aspect: biological process
Further genes annotated only to more specific terms: 395
Evidence codes: IEA electronic annotation; ISO sequence orthology

Genes annotated directly (1):
- Myh9 (myosin, heavy chain 9): involved in, IEA

Genes annotated directly: acts upstream of or within, ISO (4):
Rock1, Pard3, Cnn2, Frmd6
